maintenance of protein localization at cell tip
Mus musculus, Gene Ontology annotations

Any process in which localization of a protein is maintained at the cell tip.

Identifier: GO:0099017
Synonyms: maintenance of protein location at cell tip
Parent terms: is a maintenance of protein location in cell
Aspect: biological process
Evidence codes: IMP mutant phenotype

Genes annotated directly (1):
- Pkp2 (plakophilin 2): involved in, IMP PMID:35959657
